Organism: Homo sapiens
Source: Harmonizome dataset TISSUES Text-mining Tissue Protein Expression Evidence Scores
Set type: tissue
Association: protein-tissue associations from automated text-mining of biomedical literature
Measurement: association by text-mining

Genes (39):
STK17A, NOSIP, TUBA4A, CTSF, MYOF, PRPS2, PRPS1, PLK4, PLK2, DAP, DLD, CTSL, SERPINB1, FZD1, PRDX1, APCS, FKBP1A, TXN, FTL, FTH1, CTSB, MGAT4C, PLK1, FBP1, MCM8,
CTSG, GSN, FZD9, CTSC, GSTA3, GSTA4, GSTA2, GSTA1, MGAM, GOT2, SRC, ERVW-1, VCL, TYR

Gene set: vitellarium
The female system is unusual in that it is separated into two structures: the ovaries and the vitellaria, often known as the vitelline glands or yolk glands. The cells of the vitellaria form yolk and eggshell components. (BRENDA Tissue and Enzyme Source Ontology, BTO_0004242)
